Organism: Homo sapiens
Source: Enrichr library Rummagene signatures
Set type: gene sets mined from supplementary tables of open-access papers
Resource: https://rummagene.com/

Labelled up (332):
ABCA6, ABCF1, ABI3BP, ACTN4, ADAR, ADH1A, ADH1B, ADH1C, AKAP9, ANGPTL1, ANKRD1, ANO6, ANXA2, ANXA2P2, ANXA3, AOC3, AP2M1, APOL1, APOL2, APOL6, AQP1, ARHGAP12, ARHGAP29, ATAD1, ATL1,
ATP5PD, ATRX, B2M, BDP1, BOD1L1, BST2, BTNL9, C1GALT1C1, C1R, C1RL, C1S, CALCRL, CALD1, CARMIL1, CAST, CAV1, CAV2, CCDC50, CCDC82, CCL21, CDC27, CDC5L, CEP290, CEP350, CFL1,
CFL2, CHMP5, CHRDL1, CKAP5, CLIC1, CMPK2, CMTR1, COPB1, CPT1A, CRLS1, CST3, CTNND1, CXCL11, CXCL12, DCAF6, DCN, DDX60, DIAPH2, DKK3, DNAJC1, DNM1L, DOCK9, DST, DTX3L, DUSP6,
ECE1, ECSCR, EDN1, EEA1, EFEMP1, EGFL6, EIF2AK2, EMC2, EMC7, EMILIN1, EPB41L2, EPS15, EPSTI1, ERGIC2, ERO1A, EVI5, EZR, F3, FAM114A1, FBLN5, FBN1, FHL1, FIBIN, FILIP1L, FKBP15,
FKBP9, FMO2, FSTL1, GBP1, GBP2, GBP3, GBP5, GIMAP4, GIMAP7, GLUD1, GLUD2, GOLIM4, H1-0, H2AC4, H2AC8, HEG1, HERC6, HFE, HLA-DRB1, HLA-DRB3, HLA-DRB4, HLA-DRB5, HNRNPD, HSD11B1, IDO1,
IFI27, IFI27L1, IFI27L2, IFI35, IFI44, IFI44L, IFIH1, IFIT1, IFIT1B, IFIT2, IFIT3, IFITM1, IFITM2, IFITM3, IGF2, IGFBP3, IGFBP7, IL15RA, IRF7, ISG15, ITGA1, ITGA6, ITM2B, JAK2, JCAD,
KANK2, KLF4, KLF6, KMT2E, KPNB1, LAMA2, LAMA4, LAMB1, LAMC1, LAP3, LARP7, LEPROT, LGALS1, LGALS3BP, LMO7, LRCH2, LY6E, MAP4, MCM3, MEF2A, MFN1, MNDA, MRPL39, MT1X, MT2A,
MX1, MX2, MYCBP2, MYH10, MYL12A, MYL12B, MYL6, MYOF, NASP, NCSTN, NEDD9, NEMF, NEXN, NFE2L1, NFIB, NHERF2, NKD2, NMI, NOSTRIN, NR2F2, NRDC, NRP1, NSMCE4A, NT5C3A, NUB1,
OAS1, OAS2, OAS3, OLFML1, OPTN, OSBPL9, OSMR, OTULINL, PARP12, PARP14, PARP9, PATL1, PDAP1, PDGFRA, PECAM1, PHF11, PHF14, PIK3C2A, PIK3R1, PLA2G2A, PLAC8, PLBD2, PLEKHH2, PLP2, PLPP1,
PLS3, PLSCR1, PMP22, PNPT1, PODXL, POGLUT3, PON2, PPFIBP1, PRG4, PRKAA1, PRRC2C, PSIP1, PSMA3, PSMA4, PSMB8, PSMD1, PSME1, PSME2, PTPRA, PTPRB, PTPRM, PTPRS, PYHIN1, RAB12, RAB8A,
RAD50, RASSF8, RGCC, RIGI, RIN2, RNF19A, RNF213, ROCK2, RPAP3, RSAD2, S100A10, S1PR1, SAMD9L, SAMHD1, SCEL, SEPTIN10, SEPTIN11, SERPING1, SGCB, SGCE, SH3D19, SHISA5, SKIC3, SLC30A9, SLF2,
SLFN5, SLK, SLTM, SNX6, SORT1, SP110, SPARCL1, SPATS2L, SRRM1, SRSF11, STAG1, STAT1, STAT2, STX12, TACC1, TACSTD2, TAGLN2, TAP1, TBX4, TGFBR2, TGM2, THOC2, THRAP3, TJP1, TMEM100,
TMEM43, TMSB10, TNFSF10, TNFSF13B, TPM3, TPR, TRIM21, TSLIG3A, TUBA1A, TUBA1B, TUBB, TUBB6, TYMP, UACA, UBE2E1, UBE2L6, UBR5, USP18, USP25, USP41P, UTRN, VCL, VPS13C, VPS54, WARS1,
WASHC4, XAF1, XRN1, YEATS2, ZEB1, ZEB2, ZNFX1

Gene set: PMC7725958-41467 2020 20139 MOESM6 ESM.xlsx-Sheet 1-UP
Study: PMC7725958
